Organism: Mus musculus
Source: Gene Ontology annotations
Aspect: biological process
Evidence codes: IBA biological aspect of ancestor; IDA direct assay; IEA electronic annotation; IMP mutant phenotype; ISO sequence orthology; ISS sequence or structural similarity

Genes annotated directly (10):
- Adipoq (adiponectin, C1Q and collagen domain containing): involved in, IDA PMID:19460854; IBA; IEA; ISO
- Apod (apolipoprotein D): involved in, ISS; IEA; ISO
- Apoe (apolipoprotein E): involved in, IEA; ISO
- Hgs (HGF-regulated tyrosine kinase substrate): involved in, IEA; ISO
- Inppl1 (inositol polyphosphate phosphatase-like 1): involved in, ISO
- Ndrg4 (N-myc downstream regulated gene 4): involved in, IEA; ISO
- Nherf1 (NHERF family PDZ scaffold protein 1): involved in, IMP PMID:18190691
- Ptgir (prostaglandin I receptor (IP)): involved in, IMP (occurs in smooth muscle cell of the pulmonary artery) PMID:20622039
- Ptprj (protein tyrosine phosphatase receptor type J): involved in, IDA PMID:12833140; IEA; ISO
- Snca (synuclein, alpha): involved in, ISO

Further genes annotated to more specific terms (5):
- Glrx (glutaredoxin)
- Lrp1 (low density lipoprotein receptor-related protein 1)
- Myocd (myocardin)
- Phf14 (PHD finger protein 14)
- Ptpn2 (protein tyrosine phosphatase, non-receptor type 2)

GO term: negative regulation of platelet-derived growth factor receptor signaling pathway
Any process that stops, prevents, or reduces the frequency, rate or extent of the platelet-derived growth factor receptor signaling pathway.
Identifier: GO:0010642
Synonyms: negative regulation of platelet-derived growth factor receptor signalling pathway
Parent terms: is a negative regulation of signal transduction; is a regulation of platelet-derived growth factor receptor signaling pathway
Regulates: negatively regulates platelet-derived growth factor receptor signaling pathway
Child terms with annotated genes: negative regulation of platelet-derived growth factor receptor-alpha signaling pathway (2); negative regulation of platelet-derived growth factor receptor-beta signaling pathway (4)
